PMC5414054-ncomms15013-s11.xlsx-SupplementaryData10-Supplementary Data 10 Genes Differentially Expressed Due To Infection In IRF5- - Compared To Parent KOLF2 Cells IRF5
Homo sapiens, Enrichr library Rummagene transcription factors

Study: PMC5414054
Set type: gene sets mined from supplementary tables of open-access papers
Resource: https://rummagene.com/

Genes (900):
ABHD17C, ABI3BP, ABTB3, ACOD1, ACOX2, ACP3, ACSL6, ACTBL2, ACTL6B, ADAM11, ADAM12, ADAMDEC1, ADAMTS3, ADAMTS9, ADCY1, ADGRA2, ADGRA3, ADGRB2, ADGRG6, AFAP1L2, AIF1L, ALDH1B1, ALDH1L2, ALG10, ALG10B,
ALX1, ALX3, ALX4, AMER2, AMOT, AMPH, ANGPTL4, ANK3, ANKRD1, ANKRD13B, ANO9, APOL1, APOL2, APOL3, APOL4, ARHGAP29, ARHGDIG, ARHGEF4, ARL10, ARMH4, ARNT2, ARSI, ARSJ, ASIC1, ASPHD1,
ASPM, ASS1, ATL1, ATP1B2, ATP2B2, ATP8B1, AURKB, B3GAT1, B4GALNT4, BACH2, BAIAP2L1, BAMBI, BATF2, BDKRB1, BIRC5, BMP1, BMP6, BMP7, BNC1, BOC, BOK, BRINP1, BRSK2, BST2, BTF3,
BUB1B, C1S, CABP7, CACHD1, CACNA1A, CACNG7, CADM2, CADPS, CALB2, CAMK2A, CAMK4, CAMKV, CARD10, CASQ1, CCDC152, CCDC8, CCDC85C, CCL2, CCL8, CCN4, CCNB1, CCR7, CD101, CD200, CD22,
CD300LB, CD37, CD93, CDC20, CDC25C, CDCA2, CDCA7, CDH10, CDH11, CDH23, CDH3, CDH6, CDHR1, CDK5R1, CDK5R2, CDT1, CEACAM1, CEACAM5, CEACAM6, CEACAM7, CELF3, CELF5, CEMIP, CENPF, CENPV,
CFAP46, CFI, CHCHD2, CHCHD2P9, CHD5, CHL1, CHN1, CHRDL1, CHRM2, CHRNA3, CHST1, CIITA, CLDN6, CLSPN, CLSTN2, CLVS2, CMKLR2, CMPK2, CNIH2, CNN1, CNN3, CNTFR, CNTN1, CNTNAP2, COL11A1,
COL12A1, COL14A1, COL18A1, COL1A1, COL1A2, COL24A1, COL27A1, COL3A1, COL4A5, COL4A6, COL5A1, COL5A3, COL6A3, COL8A1, COL9A3, CP, CPA3, CPA4, CPB1, CPE, CPLX2, CPNE5, CPT1C, CR1, CR1L,
CRABP2, CRB2, CREB3L1, CRISPLD1, CRISPLD2, CRLF1, CRMP1, CRX, CSDC2, CSRNP3, CST5, CST7, CTHRC1, CTNNA2, CTXN1, CXCL11, CXCL14, CXCL5, CXCL6, CYP24A1, CYP26A1, CYP27B1, DAAM2, DAB1, DACT1,
DACT3, DCBLD2, DCHS1, DCLK1, DCLK2, DCX, DENND11, DEPDC1B, DES, DHODH, DIO2, DKK1, DKK3, DLGAP5, DLK1, DMD, DNAAF1, DNAJA4, DNM3, DOCK9, DPP6, DPYSL3, DPYSL4, DPYSL5, DRAXIN,
DRD4, DRP2, EBF1, EBF4, ECEL1, ECM1, EDNRB, EEF1A2, EFEMP1, EFNA2, EFNB2, EFNB3, EFR3B, EGF, EGFLAM, EGLN3, ELAPOR2, ELFN2, ELOVL2, EMB, EMILIN1, ENDOD1, ENPP1, EPHA3, EPHA4,
ERBB4, EREG, ESM1, EXTL1, F13A1, F2R, F2RL1, F3, FAM117B, FAM131B, FAM13C, FAM171A1, FAM171A2, FAM184A, FBLN1, FBXL16, FCMR, FCN1, FCN2, FERMT1, FGF2, FGF7, FHL2, FHOD3, FIBCD1,
FIGN, FKBP7, FLT1, FNDC4, FOXC1, FOXD2, FOXG1, FPGT, FRAS1, FRMD5, FRMPD3, FRRS1L, FUT7, GABRA5, GABRB3, GAL, GALNT17, GALNT5, GAP43, GATM, GBP1, GBP2, GBP3, GCNT4, GDF11,
GDF6, GDPD5, GFRA1, GFRA2, GINS2, GLDC, GLI3, GLIS3, GMPR, GNA14, GNAL, GNG3, GNG4, GPC1, GPC6, GPM6A, GPM6B, GPR150, GPR37, GPR87, GPRC5B, GPX3, GREB1L, GRIA1, GRIA2,
GRIA3, GRIK2, GRIK5, GRIN2B, GRIP1, GTSE1, GULP1, H1-0, H2AC4, H2AC8, H2BC11, H2BC5, HAND2, HAPLN1, HAS1, HAS2, HCN4, HDC, HEG1, HELZ2, HERC6, HES6, HESX1, HIF3A, HIVEP3,
HLA-DQA1, HLA-DQA2, HLA-DRB1, HLA-DRB3, HLA-DRB4, HLA-DRB5, HMCN1, HOXA10, HOXA3, HOXA9, HOXB3, HOXB5, HOXB6, HOXB8, HS3ST2, HSH2D, HSPA2, HSPG2, HTRA3, HYI, ID4, IDO1, IFI27, IFI27L1, IFI27L2,
IFI35, IFI44, IFIH1, IFIT1, IFIT1B, IFIT2, IFIT3, IFITM1, IFITM2, IFITM3, IFNE, IGF1R, IGFBP5, IGLON5, IGSF21, IGSF9, IGSF9B, IL11, IL17RD, IL1RN, IL2RB, IMPG2, INPP5J, INSM1, IRF7,
ISG15, ISG20, ISLR2, ITGA11, ITGA4, ITGB4, ITGB7, ITGBL1, JAM3, JAML, JPH1, JPH2, JPH4, KALRN, KCNA6, KCNJ9, KCNK1, KCNK3, KCNQ2, KDELR3, KDR, KIAA1217, KIF14, KIF18A, KIF18B,
KIF1A, KIF20A, KIF21A, KIF26A, KIF26B, KIF4A, KIF4B, KIF5A, KIF5C, KIRREL1, KIT, KLF12, KLF15, KLHDC7B, KLHL13, KLHL4, KNL1, KRT18, KRT19, KRT7, KRT8, KRT80, KRT81, LAYN, LBH,
LBP, LDB3, LGALS3BP, LHX2, LHX6, LIPG, LIX1, LMCD1, LMO3, LMOD1, LONRF2, LOXL1, LOXL4, LRATD1, LRATD2, LRRC15, LRRC4B, LRRN1, LRRN2, LRRN4, LRRTM1, LRRTM2, LSAMP, LSR, LUM,
LY6E, LYG1, LYNX1, LYNX1-SLURP2, LZTS1, MAB21L2, MAD2L1, MAMDC2, MAP1B, MAP2, MAP6, MAPK4, MARK1, MAST1, MATN2, MBNL3, MBOAT2, MCAM, MDGA1, MEDAG, MEFV, MEIS1, MEIS2, MEST, MET,
MFAP4, MGAT3, MGAT5B, MICU3, MID1, MIF, MKI67, MLC1, MMP1, MMP17, MMP24, MN1, MORC4, MOXD1, MPP2, MRC2, MSI1, MSX2, MT1X, MT2A, MTCL1, MX1, MX2, MXRA8, MYBL1,
MYBL2, MYCN, MYH10, MYLK, MYORG, MYRF, MYT1, NALCN, NAP1L3, NAPA, NAV2, NCAPH, NEDD9, NELL2, NES, NET1, NEURL1B, NEURL3, NEXN, NFASC, NFIA, NHERF2, NKAIN4, NKX2-1, NLGN4X,
NLGN4Y, NLN, NME1, NMI, NNAT, NOVA2, NPNT, NPPB, NPTXR, NR2F1, NRCAM, NREP, NRG3, NRGN, NRK, NRXN2, NRXN3, NSG1, NSG2, NT5C3A, NT5DC2, NTN4, NTRK2, NTRK3, NXN,
NXPH1, NYAP1, NYNRIN, OAS1, OAS2, OAS3, OASL, OBSCN, ODAPH, OLFM1, OLFM2, OLFML1, OLFML2A, OPCML, OSBP2, OSR1, OTX2, P3H2, PABPC4L, PAK3, PALM, PAPPA, PARP12, PARP9, PAX6,
PBX1, PCBP4, PCDH10, PCDH18, PCDHGA11, PCDHGC3, PCLAF, PCYT1B, PDE1C, PDE5A, PDGFRA, PDGFRB, PDGFRL, PDLIM1, PDLIM2, PDLIM3, PDPN, PDZD2, PEG10, PGF, PHLDB2, PIANP, PIEZO2, PIMREG, PITX1,
PKD1L1, PKD2L1, PKMYT1, PKP2, PLA2G2D, PLA2R1, PLAT, PLCE1, PLCH1, PLCH2, PLEKHB1, PLPP2, PLPP4, PLPPR3, PLXNA4, PODN, POLQ, POSTN, POU3F2, POU3F3, PPBP, PPFIA4, PPP1R14A, PPP1R9A, PPP2R2B,
PRDM16, PRICKLE2, PRKCZ, PROM1, PRR5L, PRSS23, PRTG, PRUNE2, PSD, PSG1, PSG3, PSG4, PSG6, PSG7, PSG8, PSG9, PSTPIP1, PTGIS, PTHLH, PTK7, PTN, PTPN14, PTPRF, PTPRS, PTPRU,
PTPRZ1, PTX3, PWWP3B, RAB3B, RAB3C, RAB6B, RAC3, RASD2, RAVER2, RBM20, RBPMS2, RCAN2, RCVRN, REEP1, REEP2, RGMA, RGS16, RHPN2, RHPN2P1, RIGI, RIMBP2, RIMS1, RIMS4, RIPOR2, RND2,
RNF128, RNF150, ROBO2, ROR1, RORA, RPL7A, RSAD2, RTP4, RUFY4, S100Z, SACK1D, SACS, SALL2, SAMD9L, SAPCD2, SCARA3, SCG2, SCHIP1, SCN3B, SCRT2, SCUBE3, SDK1, SDK2, SEC14L2, SELENBP1,
SELL, SEMA3E, SEMA3F, SEMA4A, SEMA5A, SEPTIN4, SEPTIN5, SERPING1, SERTAD4, SETBP1, SEZ6, SEZ6L, SFRP1, SH3BP4, SH3RF2, SHANK1, SHC3, SHCBP1, SHISA2, SHISAL1, SHROOM2, SHROOM3, SIX1, SIX3, SLAIN1,
SLC12A8, SLC16A4, SLC16A9, SLC1A1, SLC1A2, SLC22A17, SLC22A3, SLC29A4, SLC2A5, SLC35F1, SLC38A4, SLC39A10, SLC44A5, SLC47A1, SLC47A2, SLC4A3, SLC4A4, SLC6A1, SLC6A12, SLC9A3, SLCO2A1, SMAD3, SMOC1, SNAP25, SNX10,
SORCS2, SORL1, SOX1, SOX2, SOX6, SOX8, SOX9, SP110, SP140, SP140L, SP6, SPEG, SPOCK1, SPON2, SPTBN2, SPX, SRPX, SRRM4, SSC5D, ST6GAL2, ST6GALNAC3, ST6GALNAC5, ST8SIA2, STAB1, STAC,
STAP1, STAT1, STMN2, STMN3, STMN4, STON1, STON1-GTF2A1L, STON2, SULF1, SULT1C2, SYNE2, SYNJ2, SYNPO, SYT13, SYTL2, SYTL5, TAC1, TANC2, TAP1, TCEAL7, TDRP, TEAD1, TEK, TENM2, TENM3,
TENT5B, TGFB2, THY1, TIMD4, TK1, TLCD3B, TLE2, TLN2, TMEM156, TMEM171, TMEM178A, TMEM178B, TMEM45B, TMEM59L, TMEM63C, TMTC2, TMTC4, TNC, TNFRSF19, TNFSF10, TNFSF13B, TNS1, TOX, TOX2, TOX3,
TPBGL, TPST1, TREML4, TREX1, TRIM2, TRIM55, TRIM58, TRIP13, TRO, TRPA1, TRPM8, TSPAN18, TSPAN2, TSPAN7, TTLL7, TUB, TUBB2A, TUBB2B, TYMS, TYRO3, TYRP1, UACA, UBE2L6, UBL4B, UNC5C,
UNC5D, USP18, USP41P, VAT1L, VAX1, VCAM1, VCAN, VWA1, WDR86, WNK2, WNT7A, WNT7B, WT1, WWTR1, XAF1, XKR7, ZIC3, ZNF366, ZNF423, ZNF486, ZNF506, ZNF679, ZNF722, ZNF735, ZNF853
